Organism: Dictyostelium discoideum
Source: Gene Ontology annotations
Aspect: biological process
Evidence codes: IBA biological aspect of ancestor; ISS sequence or structural similarity

Genes annotated directly (3):
- nola2 (H/ACA RNP complex subunit 2): involved in, ISS; IBA
- nola3 (H/ACA RNP complex subunit 3): involved in, IBA
- nola4 (DKCLD domain-containing protein): involved in, IBA

Further genes annotated to more specific terms (8):
DDB_G0267822 DDB_G0280463 DDB_G0281097 DDB_G0282961 DDB_G0277359 DDB_G0285543 nola1 DDB_G0271796

GO term: rRNA pseudouridine synthesis
The intramolecular conversion of uridine to pseudouridine in an rRNA molecule.
Identifier: GO:0031118
Parent terms: is a rRNA modification; is a pseudouridine synthesis
Child terms with annotated genes: snoRNA guided rRNA pseudouridine synthesis (1); enzyme-directed rRNA pseudouridine synthesis (7)
